# GO0045654 positive regulation of megakaryocyte differentiation

Organism: Mus musculus
Source: miEAA, miRWalk GO mature

microRNAs (1):
mmu-miR-425-5p
